Organism: Canis lupus familiaris
Source: Gene Ontology annotations
Aspect: biological process
Evidence codes: IEA electronic annotation

Genes annotated directly (2):
- OSBPL6 (oxysterol binding protein like 6): involved in, IEA
- APOA4 (apolipoprotein A4): involved in, IEA

Further genes annotated to more specific terms (30):
- A0A8I3S7N3
- ABCA1 (ATP binding cassette subfamily A member 1)
- ABCA12 (ATP binding cassette subfamily A member 12)
- ABCA5 (ATP binding cassette subfamily A member 5)
- ABCA8 (ATP binding cassette subfamily A member 8)
- ABCB4 (ATP binding cassette subfamily B member 4)
- ABCG4 (ATP binding cassette subfamily G member 4)
- ANXA2 (annexin A2)
- APOA1 (apolipoprotein A1)
- APOA2 (apolipoprotein A2)
- APOC1 (apolipoprotein C1)
- APOC2 (apolipoprotein C2)
- APOE (apolipoprotein E)
- ARV1 (ARV1 homolog, fatty acid homeostasis modulator)
- CAV1 (caveolin 1)
- EEPD1 (endonuclease/exonuclease/phosphatase family domain containing 1)
- EGF (epidermal growth factor)
- GPS2 (G protein pathway suppressor 2)
- LDLRAP1 (low density lipoprotein receptor adaptor protein 1)
- LIPG (lipase G, endothelial type)
- LOC100687983 (annexin A2-like)
- MPO (myeloperoxidase)
- NAXE (NAD(P)HX epimerase)
- NR1H2 (nuclear receptor subfamily 1 group H member 2)
- NUS1 (NUS1 dehydrodolichyl diphosphate synthase subunit)
- PON1 (paraoxonase 1)
- SCP2 (sterol carrier protein 2)
- TTC39B (tetratricopeptide repeat domain 39B)
- TTC39D (tetratricopeptide repeat domain 39D)
- ZDHHC8 (zinc finger DHHC-type palmitoyltransferase 8)

GO term: regulation of cholesterol transport
Any process that modulates the frequency, rate or extent of the directed movement of cholesterol into, out of or within a cell, or between cells, by means of some agent such as a transporter or pore.
Identifier: GO:0032374
Parent terms: is a regulation of sterol transport
Regulates: regulates cholesterol transport
Child terms with annotated genes: regulation of cholesterol efflux (16); negative regulation of cholesterol transport (4); positive regulation of cholesterol transport (21); regulation of intracellular cholesterol transport (7); regulation of cholesterol import (2); regulation of reverse cholesterol transport (1)
